PMC8093144-Table 3.docx-0-Table-3 Presumptive AR Cofactors In AR Pull-Down Proteins 4
Homo sapiens, Enrichr library Rummagene signatures

Study: PMC8093144
Set type: gene sets mined from supplementary tables of open-access papers
Resource: https://rummagene.com/

Labelled down (19):
STRBP, TPM1, TGM3, ANXA5, HMGB3, PRMT5, DNAJA1, ILF2, HSPE1, RBMX, TIPRL, FILIP1, USP14, DNAJC3, ZNF618, USP5, DNAJC7, RANBP2, DNAJC8
